# cellular response to radiation (GO:0071478)

Organism: Drosophila melanogaster
Source: FlyEnrichr library GO Biological Process 2018
Set type: genes annotated to a Gene Ontology biological process

Genes (23):
- Blm (Bloom syndrome helicase)
- cry (cryptochrome)
- dco (discs overgrown)
- dmt (dalmatian)
- ebi (ebi)
- inaD (inactivation no afterpotential D)
- mof (males absent on the first)
- ninaE (neither inactivation nor afterpotential E)
- norpA (no receptor potential A)
- PIP5K59B (Phosphatidylinositol 4-phosphate 5-kinase 59B)
- PIP82 (PIP82)
- Rad9 (Rad9)
- rdgB (retinal degeneration B)
- Rh3 (Rhodopsin 3)
- Rh4 (Rhodopsin 4)
- Rh5 (Rhodopsin 5)
- Rh6 (Rhodopsin 6)
- Rh7 (Rhodopsin 7)
- rpr (reaper)
- skl (sickle)
- tim (timeless)
- Ttd14 (TRPL translocation defect 14)
- Xport-A (exit protein of rhodopsin and TRP A)
